high-affinity ferrous iron transmembrane transporter activity
Nakaseomyces glabratus CBS 138, Gene Ontology annotations

Enables the transfer of ferrous iron (Fe(II) or Fe2+) ions from one side of a membrane to the other. In high-affinity transport the transporter is able to bind the solute even if it is only present at very low concentrations.

Identifier: GO:0061840
Synonyms: high affinity ferrous uptake transmembrane transporter activity; high-affinity ferrous iron uptake transmembrane transporter activity
Parent terms: is a ferrous iron transmembrane transporter activity
Aspect: molecular function
Evidence codes: IEA electronic annotation

Genes annotated directly (1):
- FTR1 (high-affinity iron permease FTR1): enables, IEA
